Organism: Homo sapiens
Source: GTRD 20.06 (part 4 of 8)
Method: at least one ChIP-seq meta-cluster of the factor in the promoter, -1000 to +100 bp from the transcription start site

Bound genes, continued:
ENSG00000258675, ENSG00000258677, ENSG00000258689, ENSG00000258691, ENSG00000258704, ENSG00000258722, ENSG00000258728, ENSG00000258740, ENSG00000258741, ENSG00000258748, ENSG00000258754, ENSG00000258759, ENSG00000258774, ENSG00000258776, ENSG00000258777, ENSG00000258790, ENSG00000258793, ENSG00000258802, ENSG00000258805, ENSG00000258851, ENSG00000258870, ENSG00000258876, ENSG00000258881, ENSG00000258917, ENSG00000258924,
ENSG00000258941, ENSG00000258955, ENSG00000258957, ENSG00000258959, ENSG00000258981, ENSG00000258982, ENSG00000258999, ENSG00000259003, ENSG00000259053, ENSG00000259054, ENSG00000259060, ENSG00000259066, ENSG00000259068, ENSG00000259079, ENSG00000259080, ENSG00000259088, ENSG00000259115, ENSG00000259130, ENSG00000259132, ENSG00000259155, ENSG00000259160, ENSG00000259164, ENSG00000259171, ENSG00000259195, ENSG00000259196,
ENSG00000259205, ENSG00000259215, ENSG00000259239, ENSG00000259242, ENSG00000259251, ENSG00000259269, ENSG00000259275, ENSG00000259288, ENSG00000259316, ENSG00000259319, ENSG00000259341, ENSG00000259347, ENSG00000259349, ENSG00000259350, ENSG00000259353, ENSG00000259354, ENSG00000259363, ENSG00000259370, ENSG00000259372, ENSG00000259374, ENSG00000259380, ENSG00000259404, ENSG00000259409, ENSG00000259418, ENSG00000259424,
ENSG00000259425, ENSG00000259467, ENSG00000259474, ENSG00000259475, ENSG00000259498, ENSG00000259522, ENSG00000259532, ENSG00000259533, ENSG00000259544, ENSG00000259562, ENSG00000259564, ENSG00000259570, ENSG00000259577, ENSG00000259595, ENSG00000259609, ENSG00000259630, ENSG00000259641, ENSG00000259675, ENSG00000259676, ENSG00000259685, ENSG00000259687, ENSG00000259712, ENSG00000259717, ENSG00000259753, ENSG00000259755,
ENSG00000259775, ENSG00000259784, ENSG00000259788, ENSG00000259826, ENSG00000259827, ENSG00000259843, ENSG00000259863, ENSG00000259867, ENSG00000259910, ENSG00000259923, ENSG00000259943, ENSG00000259953, ENSG00000259984, ENSG00000260000, ENSG00000260007, ENSG00000260018, ENSG00000260057, ENSG00000260081, ENSG00000260093, ENSG00000260101, ENSG00000260148, ENSG00000260156, ENSG00000260170, ENSG00000260213, ENSG00000260219,
ENSG00000260233, ENSG00000260235, ENSG00000260239, ENSG00000260249, ENSG00000260274, ENSG00000260281, ENSG00000260282, ENSG00000260285, ENSG00000260328, ENSG00000260338, ENSG00000260342, ENSG00000260352, ENSG00000260404, ENSG00000260430, ENSG00000260443, ENSG00000260455, ENSG00000260469, ENSG00000260475, ENSG00000260488, ENSG00000260493, ENSG00000260498, ENSG00000260519, ENSG00000260526, ENSG00000260537, ENSG00000260549,
ENSG00000260565, ENSG00000260572, ENSG00000260608, ENSG00000260641, ENSG00000260643, ENSG00000260657, ENSG00000260658, ENSG00000260669, ENSG00000260674, ENSG00000260706, ENSG00000260714, ENSG00000260729, ENSG00000260735, ENSG00000260742, ENSG00000260764, ENSG00000260774, ENSG00000260776, ENSG00000260778, ENSG00000260782, ENSG00000260803, ENSG00000260806, ENSG00000260870, ENSG00000260874, ENSG00000260899, ENSG00000260908,
ENSG00000260924, ENSG00000260927, ENSG00000260944, ENSG00000260990, ENSG00000260992, ENSG00000261029, ENSG00000261045, ENSG00000261067, ENSG00000261071, ENSG00000261130, ENSG00000261147, ENSG00000261190, ENSG00000261202, ENSG00000261215, ENSG00000261220, ENSG00000261226, ENSG00000261235, ENSG00000261242, ENSG00000261268, ENSG00000261303, ENSG00000261348, ENSG00000261349, ENSG00000261420, ENSG00000261423, ENSG00000261427,
ENSG00000261431, ENSG00000261437, ENSG00000261442, ENSG00000261459, ENSG00000261485, ENSG00000261514, ENSG00000261549, ENSG00000261553, ENSG00000261575, ENSG00000261582, ENSG00000261595, ENSG00000261635, ENSG00000261691, ENSG00000261717, ENSG00000261804, ENSG00000261832, ENSG00000261884, ENSG00000261886, ENSG00000262001, ENSG00000262067, ENSG00000262097, ENSG00000262099, ENSG00000262147, ENSG00000262302, ENSG00000262304,
ENSG00000262434, ENSG00000262481, ENSG00000262583, ENSG00000262587, ENSG00000262633, ENSG00000262660, ENSG00000262678, ENSG00000262691, ENSG00000262692, ENSG00000262703, ENSG00000262728, ENSG00000262759, ENSG00000262818, ENSG00000262831, ENSG00000262855, ENSG00000262870, ENSG00000262879, ENSG00000262903, ENSG00000262920, ENSG00000262953, ENSG00000263017, ENSG00000263020, ENSG00000263050, ENSG00000263063, ENSG00000263082,
ENSG00000263146, ENSG00000263154, ENSG00000263212, ENSG00000263293, ENSG00000263307, ENSG00000263312, ENSG00000263345, ENSG00000263368, ENSG00000263370, ENSG00000263585, ENSG00000263620, ENSG00000263627, ENSG00000263682, ENSG00000263709, ENSG00000263809, ENSG00000263873, ENSG00000263884, ENSG00000263917, ENSG00000263934, ENSG00000263963, ENSG00000264057, ENSG00000264058, ENSG00000264066, ENSG00000264070, ENSG00000264148,
ENSG00000264150, ENSG00000264187, ENSG00000264193, ENSG00000264296, ENSG00000264300, ENSG00000264345, ENSG00000264488, ENSG00000264527, ENSG00000264538, ENSG00000264545, ENSG00000264575, ENSG00000264589, ENSG00000264630, ENSG00000264655, ENSG00000264659, ENSG00000264668, ENSG00000264772, ENSG00000264775, ENSG00000264834, ENSG00000264914, ENSG00000264920, ENSG00000264958, ENSG00000265008, ENSG00000265028, ENSG00000265061,
ENSG00000265126, ENSG00000265136, ENSG00000265257, ENSG00000265303, ENSG00000265342, ENSG00000265408, ENSG00000265421, ENSG00000265451, ENSG00000265460, ENSG00000265690, ENSG00000265815, ENSG00000265818, ENSG00000265888, ENSG00000265982, ENSG00000266013, ENSG00000266036, ENSG00000266120, ENSG00000266149, ENSG00000266202, ENSG00000266208, ENSG00000266256, ENSG00000266304, ENSG00000266473, ENSG00000266673, ENSG00000266718,
ENSG00000266824, ENSG00000266865, ENSG00000266904, ENSG00000266913, ENSG00000266929, ENSG00000266933, ENSG00000266950, ENSG00000266955, ENSG00000266959, ENSG00000266960, ENSG00000266969, ENSG00000266978, ENSG00000266981, ENSG00000267001, ENSG00000267002, ENSG00000267022, ENSG00000267036, ENSG00000267059, ENSG00000267082, ENSG00000267097, ENSG00000267110, ENSG00000267120, ENSG00000267121, ENSG00000267125, ENSG00000267140,
ENSG00000267142, ENSG00000267144, ENSG00000267147, ENSG00000267148, ENSG00000267166, ENSG00000267173, ENSG00000267174, ENSG00000267178, ENSG00000267179, ENSG00000267180, ENSG00000267188, ENSG00000267191, ENSG00000267220, ENSG00000267228, ENSG00000267261, ENSG00000267268, ENSG00000267278, ENSG00000267280, ENSG00000267282, ENSG00000267287, ENSG00000267299, ENSG00000267312, ENSG00000267314, ENSG00000267321, ENSG00000267322,
ENSG00000267325, ENSG00000267332, ENSG00000267334, ENSG00000267340, ENSG00000267348, ENSG00000267360, ENSG00000267375, ENSG00000267385, ENSG00000267395, ENSG00000267409, ENSG00000267416, ENSG00000267422, ENSG00000267426, ENSG00000267432, ENSG00000267452, ENSG00000267472, ENSG00000267475, ENSG00000267477, ENSG00000267497, ENSG00000267506, ENSG00000267512, ENSG00000267519, ENSG00000267530, ENSG00000267552, ENSG00000267561,
ENSG00000267570, ENSG00000267581, ENSG00000267582, ENSG00000267591, ENSG00000267594, ENSG00000267595, ENSG00000267597, ENSG00000267598, ENSG00000267604, ENSG00000267629, ENSG00000267640, ENSG00000267676, ENSG00000267685, ENSG00000267699, ENSG00000267708, ENSG00000267725, ENSG00000267733, ENSG00000267737, ENSG00000267740, ENSG00000267750, ENSG00000267751, ENSG00000267764, ENSG00000267778, ENSG00000267827, ENSG00000267852,
ENSG00000267858, ENSG00000267881, ENSG00000267905, ENSG00000267952, ENSG00000267980, ENSG00000267986, ENSG00000268049, ENSG00000268061, ENSG00000268107, ENSG00000268133, ENSG00000268148, ENSG00000268153, ENSG00000268163, ENSG00000268173, ENSG00000268186, ENSG00000268230, ENSG00000268266, ENSG00000268279, ENSG00000268282, ENSG00000268361, ENSG00000268364, ENSG00000268400, ENSG00000268434, ENSG00000268510, ENSG00000268581,
ENSG00000268614, ENSG00000268620, ENSG00000268643, ENSG00000268711, ENSG00000268723, ENSG00000268744, ENSG00000268750, ENSG00000268751, ENSG00000268784, ENSG00000268790, ENSG00000268797, ENSG00000268858, ENSG00000268870, ENSG00000268889, ENSG00000269014, ENSG00000269019, ENSG00000269021, ENSG00000269026, ENSG00000269037, ENSG00000269038, ENSG00000269054, ENSG00000269107, ENSG00000269139, ENSG00000269145, ENSG00000269151,
ENSG00000269172, ENSG00000269181, ENSG00000269303, ENSG00000269307, ENSG00000269352, ENSG00000269388, ENSG00000269403, ENSG00000269471, ENSG00000269473, ENSG00000269476, ENSG00000269514, ENSG00000269516, ENSG00000269533, ENSG00000269547, ENSG00000269590, ENSG00000269646, ENSG00000269741, ENSG00000269755, ENSG00000269811, ENSG00000269859, ENSG00000269896, ENSG00000269921, ENSG00000269945, ENSG00000269954, ENSG00000269961,
ENSG00000269968, ENSG00000270024, ENSG00000270069, ENSG00000270084, ENSG00000270136, ENSG00000270149, ENSG00000270160, ENSG00000270177, ENSG00000270218, ENSG00000270228, ENSG00000270269, ENSG00000270273, ENSG00000270299, ENSG00000270313, ENSG00000270316, ENSG00000270324, ENSG00000270330, ENSG00000270332, ENSG00000270336, ENSG00000270344, ENSG00000270412, ENSG00000270419, ENSG00000270435, ENSG00000270504, ENSG00000270507,
ENSG00000270604, ENSG00000270607, ENSG00000270620, ENSG00000270627, ENSG00000270666, ENSG00000270673, ENSG00000270699, ENSG00000270705, ENSG00000270761, ENSG00000270764, ENSG00000270775, ENSG00000270808, ENSG00000270842, ENSG00000270866, ENSG00000270876, ENSG00000270896, ENSG00000270919, ENSG00000270960, ENSG00000270982, ENSG00000271002, ENSG00000271022, ENSG00000271040, ENSG00000271063, ENSG00000271086, ENSG00000271099,
ENSG00000271100, ENSG00000271105, ENSG00000271119, ENSG00000271181, ENSG00000271192, ENSG00000271200, ENSG00000271220, ENSG00000271222, ENSG00000271278, ENSG00000271335, ENSG00000271340, ENSG00000271361, ENSG00000271380, ENSG00000271397, ENSG00000271414, ENSG00000271428, ENSG00000271430, ENSG00000271443, ENSG00000271495, ENSG00000271538, ENSG00000271576, ENSG00000271581, ENSG00000271596, ENSG00000271621, ENSG00000271631,
ENSG00000271697, ENSG00000271698, ENSG00000271707, ENSG00000271714, ENSG00000271727, ENSG00000271741, ENSG00000271784, ENSG00000271849, ENSG00000271853, ENSG00000271855, ENSG00000271857, ENSG00000271880, ENSG00000271888, ENSG00000271938, ENSG00000271949, ENSG00000271959, ENSG00000271980, ENSG00000271991, ENSG00000272057, ENSG00000272078, ENSG00000272081, ENSG00000272086, ENSG00000272104, ENSG00000272145, ENSG00000272146,
ENSG00000272162, ENSG00000272170, ENSG00000272172, ENSG00000272192, ENSG00000272195, ENSG00000272205, ENSG00000272250, ENSG00000272259, ENSG00000272269, ENSG00000272273, ENSG00000272277, ENSG00000272297, ENSG00000272384, ENSG00000272410, ENSG00000272438, ENSG00000272446, ENSG00000272459, ENSG00000272502, ENSG00000272523, ENSG00000272524, ENSG00000272525, ENSG00000272556, ENSG00000272562, ENSG00000272617, ENSG00000272645,
ENSG00000272647, ENSG00000272657, ENSG00000272662, ENSG00000272663, ENSG00000272677, ENSG00000272679, ENSG00000272692, ENSG00000272693, ENSG00000272694, ENSG00000272721, ENSG00000272734, ENSG00000272741, ENSG00000272752, ENSG00000272762, ENSG00000272772, ENSG00000272822, ENSG00000272853, ENSG00000272869, ENSG00000272888, ENSG00000272894, ENSG00000272896, ENSG00000272916, ENSG00000272921, ENSG00000272931, ENSG00000272933,
ENSG00000272967, ENSG00000272969, ENSG00000272980, ENSG00000272989, ENSG00000272994, ENSG00000273004, ENSG00000273015, ENSG00000273025, ENSG00000273062, ENSG00000273066, ENSG00000273084, ENSG00000273106, ENSG00000273129, ENSG00000273154, ENSG00000273155, ENSG00000273167, ENSG00000273179, ENSG00000273184, ENSG00000273189, ENSG00000273217, ENSG00000273249, ENSG00000273269, ENSG00000273270, ENSG00000273272, ENSG00000273291,
ENSG00000273297, ENSG00000273299, ENSG00000273331, ENSG00000273340, ENSG00000273341, ENSG00000273345, ENSG00000273432, ENSG00000273472, ENSG00000273512, ENSG00000273537, ENSG00000273571, ENSG00000273596, ENSG00000273654, ENSG00000273674, ENSG00000273724, ENSG00000273734, ENSG00000273750, ENSG00000273784, ENSG00000273796, ENSG00000273804, ENSG00000273812, ENSG00000273851, ENSG00000273908, ENSG00000273961, ENSG00000273998,
ENSG00000274086, ENSG00000274259, ENSG00000274269, ENSG00000274272, ENSG00000274293, ENSG00000274322, ENSG00000274346, ENSG00000274396, ENSG00000274397, ENSG00000274430, ENSG00000274547, ENSG00000274605, ENSG00000274664, ENSG00000274691, ENSG00000274693, ENSG00000274717, ENSG00000274760, ENSG00000274775, ENSG00000274798, ENSG00000274823, ENSG00000274836, ENSG00000274845, ENSG00000274864, ENSG00000274874, ENSG00000274884,
ENSG00000274915, ENSG00000274922, ENSG00000274934, ENSG00000275069, ENSG00000275103, ENSG00000275157, ENSG00000275198, ENSG00000275294, ENSG00000275359, ENSG00000275372, ENSG00000275437, ENSG00000275468, ENSG00000275559, ENSG00000275613, ENSG00000275630, ENSG00000275645, ENSG00000275646, ENSG00000275674, ENSG00000275689, ENSG00000275693, ENSG00000275945, ENSG00000275948, ENSG00000275956, ENSG00000276048, ENSG00000276067,
ENSG00000276074, ENSG00000276087, ENSG00000276089, ENSG00000276105, ENSG00000276107, ENSG00000276116, ENSG00000276141, ENSG00000276185, ENSG00000276229, ENSG00000276302, ENSG00000276362, ENSG00000276397, ENSG00000276418, ENSG00000276427, ENSG00000276494, ENSG00000276496, ENSG00000276528, ENSG00000276530, ENSG00000276556, ENSG00000276576, ENSG00000276609, ENSG00000276670, ENSG00000276680, ENSG00000276771, ENSG00000276784,
ENSG00000276805, ENSG00000276822, ENSG00000276919, ENSG00000276949, ENSG00000276958, ENSG00000276991, ENSG00000277013, ENSG00000277035, ENSG00000277041, ENSG00000277108, ENSG00000277112, ENSG00000277119, ENSG00000277142, ENSG00000277143, ENSG00000277269, ENSG00000277311, ENSG00000277324, ENSG00000277408, ENSG00000277427, ENSG00000277444, ENSG00000277460, ENSG00000277465, ENSG00000277500, ENSG00000277502, ENSG00000277511,
ENSG00000277524, ENSG00000277542, ENSG00000277553, ENSG00000277563, ENSG00000277583, ENSG00000277602, ENSG00000277653, ENSG00000277694, ENSG00000277715, ENSG00000277718, ENSG00000277748, ENSG00000277782, ENSG00000277809, ENSG00000277826, ENSG00000277830, ENSG00000277878, ENSG00000277922, ENSG00000277966, ENSG00000277981, ENSG00000277986, ENSG00000278013, ENSG00000278020, ENSG00000278041, ENSG00000278050, ENSG00000278144,
ENSG00000278200, ENSG00000278215, ENSG00000278217, ENSG00000278236, ENSG00000278324, ENSG00000278330, ENSG00000278333, ENSG00000278334, ENSG00000278388, ENSG00000278400, ENSG00000278404, ENSG00000278451, ENSG00000278513, ENSG00000278592, ENSG00000278630, ENSG00000278643, ENSG00000278683, ENSG00000278725, ENSG00000278773, ENSG00000278822, ENSG00000278861, ENSG00000278863, ENSG00000278864, ENSG00000278866, ENSG00000278868,
ENSG00000278896, ENSG00000278908, ENSG00000278922, ENSG00000278934, ENSG00000278952, ENSG00000278966, ENSG00000278977, ENSG00000278982, ENSG00000278986, ENSG00000278992, ENSG00000278993, ENSG00000278997, ENSG00000279005, ENSG00000279010, ENSG00000279017, ENSG00000279022, ENSG00000279029, ENSG00000279035, ENSG00000279036, ENSG00000279048, ENSG00000279063, ENSG00000279065, ENSG00000279066, ENSG00000279071, ENSG00000279073,
ENSG00000279075, ENSG00000279086, ENSG00000279106, ENSG00000279107, ENSG00000279114, ENSG00000279119, ENSG00000279128, ENSG00000279136, ENSG00000279140, ENSG00000279153, ENSG00000279161, ENSG00000279164, ENSG00000279171, ENSG00000279174, ENSG00000279179, ENSG00000279183, ENSG00000279198, ENSG00000279199, ENSG00000279203, ENSG00000279212, ENSG00000279227, ENSG00000279250, ENSG00000279255, ENSG00000279257, ENSG00000279259,
ENSG00000279262, ENSG00000279268, ENSG00000279273, ENSG00000279283, ENSG00000279285, ENSG00000279296, ENSG00000279306, ENSG00000279320, ENSG00000279329, ENSG00000279337, ENSG00000279340, ENSG00000279353, ENSG00000279362, ENSG00000279363, ENSG00000279369, ENSG00000279384, ENSG00000279393, ENSG00000279394, ENSG00000279396, ENSG00000279399, ENSG00000279407, ENSG00000279412, ENSG00000279422, ENSG00000279430, ENSG00000279431,
ENSG00000279446, ENSG00000279450, ENSG00000279455, ENSG00000279460, ENSG00000279482, ENSG00000279488, ENSG00000279489, ENSG00000279491, ENSG00000279504, ENSG00000279524, ENSG00000279526, ENSG00000279527, ENSG00000279536, ENSG00000279539, ENSG00000279549, ENSG00000279569, ENSG00000279576, ENSG00000279584, ENSG00000279590, ENSG00000279591, ENSG00000279593, ENSG00000279601, ENSG00000279605, ENSG00000279609, ENSG00000279610,
ENSG00000279613, ENSG00000279617, ENSG00000279619, ENSG00000279631, ENSG00000279635, ENSG00000279641, ENSG00000279650, ENSG00000279656, ENSG00000279660, ENSG00000279665, ENSG00000279672, ENSG00000279673, ENSG00000279689, ENSG00000279691, ENSG00000279692, ENSG00000279698, ENSG00000279699, ENSG00000279704, ENSG00000279708, ENSG00000279711, ENSG00000279716, ENSG00000279717, ENSG00000279724, ENSG00000279725, ENSG00000279742,
ENSG00000279744, ENSG00000279752, ENSG00000279766, ENSG00000279781, ENSG00000279789, ENSG00000279796, ENSG00000279799, ENSG00000279806, ENSG00000279809, ENSG00000279811, ENSG00000279814, ENSG00000279815, ENSG00000279827, ENSG00000279840, ENSG00000279842, ENSG00000279859, ENSG00000279865, ENSG00000279878, ENSG00000279879, ENSG00000279881, ENSG00000279884, ENSG00000279886, ENSG00000279901, ENSG00000279908, ENSG00000279939,
ENSG00000279962, ENSG00000279971, ENSG00000279988, ENSG00000279993, ENSG00000279995, ENSG00000280002, ENSG00000280015, ENSG00000280032, ENSG00000280035, ENSG00000280040, ENSG00000280042, ENSG00000280046, ENSG00000280050, ENSG00000280060, ENSG00000280062, ENSG00000280073, ENSG00000280092, ENSG00000280104, ENSG00000280122, ENSG00000280129, ENSG00000280132, ENSG00000280138, ENSG00000280152, ENSG00000280155, ENSG00000280160,
ENSG00000280161, ENSG00000280163, ENSG00000280166, ENSG00000280168, ENSG00000280177, ENSG00000280186, ENSG00000280187, ENSG00000280194, ENSG00000280211, ENSG00000280212, ENSG00000280223, ENSG00000280225, ENSG00000280231, ENSG00000280233, ENSG00000280240, ENSG00000280247, ENSG00000280265, ENSG00000280277, ENSG00000280281, ENSG00000280284, ENSG00000280287, ENSG00000280302, ENSG00000280303, ENSG00000280305, ENSG00000280308,
ENSG00000280309, ENSG00000280310, ENSG00000280311, ENSG00000280320, ENSG00000280326, ENSG00000280331, ENSG00000280333, ENSG00000280334, ENSG00000280344, ENSG00000280351, ENSG00000280354, ENSG00000280365, ENSG00000280367, ENSG00000280387, ENSG00000280397, ENSG00000280412, ENSG00000280416, ENSG00000280417, ENSG00000280422, ENSG00000280426, ENSG00000280440, ENSG00000280444, ENSG00000280447, ENSG00000280530, ENSG00000280571,
ENSG00000280607, ENSG00000280671, ENSG00000280675, ENSG00000280717, ENSG00000280734, ENSG00000280778, ENSG00000280890, ENSG00000280893, ENSG00000280916, ENSG00000280987, ENSG00000281010, ENSG00000281039, ENSG00000281079, ENSG00000281126, ENSG00000281205, ENSG00000281227, ENSG00000281311, ENSG00000281348, ENSG00000281369, ENSG00000281420, ENSG00000281501, ENSG00000281641, ENSG00000281676, ENSG00000281880, ENSG00000281937,
ENSG00000281938, ENSG00000282199, ENSG00000282206, ENSG00000282278, ENSG00000282381, ENSG00000282413, ENSG00000282527, ENSG00000282682, ENSG00000282827, ENSG00000282836, ENSG00000282840, ENSG00000282870, ENSG00000282897, ENSG00000282907, ENSG00000282988, ENSG00000282996, ENSG00000283000, ENSG00000283010, ENSG00000283064, ENSG00000283084, ENSG00000283108, ENSG00000283138, ENSG00000283142, ENSG00000283143, ENSG00000283155,
ENSG00000283156, ENSG00000283189, ENSG00000283196, ENSG00000283201, ENSG00000283208, ENSG00000283224, ENSG00000283233, ENSG00000283234, ENSG00000283251, ENSG00000283263, ENSG00000283265, ENSG00000283269, ENSG00000283270, ENSG00000283299, ENSG00000283321, ENSG00000283332, ENSG00000283352, ENSG00000283356, ENSG00000283367, ENSG00000283396, ENSG00000283403, ENSG00000283411, ENSG00000283430, ENSG00000283511, ENSG00000283515,
ENSG00000283525, ENSG00000283528, ENSG00000283529, ENSG00000283549, ENSG00000283563, ENSG00000283580, ENSG00000283590, ENSG00000283618, ENSG00000283619, ENSG00000283625, ENSG00000283627, ENSG00000283635, ENTPD1-AS1, ENTPD2, ENTPD3, ENTPD3-AS1, ENTPD4, ENTPD5, ENTPD6, ENTPD7, ENTPD8, ENTR1, ENTREP3, ENY2, EOGT,
EOLA1, EOLA1-DT, EOLA2, EOLA2-DT, EP300, EP300-AS1, EP400, EP400P1, EPAS1, EPB41, EPB41L1, EPB41L2, EPB41L3, EPB41L4A, EPB41L4A-DT, EPB41L4B, EPB41L5, EPC1, EPC1-AS1, EPC2, EPCAM, EPCIP-AS1, EPDR1, EPG5, EPHA1,
EPHA1-AS1, EPHA10, EPHA2, EPHA3, EPHA4, EPHA5, EPHA5-AS1, EPHA6, EPHA7, EPHB1, EPHB2, EPHB3, EPHB4, EPHB6, EPHX1, EPHX2, EPHX3, EPHX4, EPIC1, EPIST, EPM2A, EPM2A-DT, EPM2AIP1, EPN1, EPN2,
EPN3, EPO, EPOR, EPPK1, EPRS1, EPS15, EPS15-AS1, EPS15L1, EPS8, EPS8L1, EPS8L2, EPS8L3, EPSTI1, ERAL1, ERAP1, ERAP2, ERBB2, ERBB3, ERBB4, ERBIN, ERC1, ERC2, ERCC1, ERCC2, ERCC3,
ERCC4, ERCC5, ERCC6, ERCC6L, ERCC6L2, ERCC6L2-AS1, ERCC8, EREG, ERF, ERFE, ERFL, ERG, ERG28, ERGIC1, ERGIC2, ERGIC3, ERH, ERI1, ERI2, ERI3, ERICH1, ERICH3, ERICH6, ERICH6-AS1, ERICH6B,
ERLEC1, ERLIN1, ERLIN2, ERLN, ERMAP, ERMARD, ERMN, ERMP1, ERN1, ERN2, ERO1A, ERO1B, ERP27, ERP29, ERP44, ERRFI1, ERV3-1, ERVK3-1, ERVMER34-1, ERVV-1, ERVV-2, ERVW-1, ESAM, ESAM-AS1, ESCO1,
ESCO2, ESD, ESF1, ESM1, ESPL1, ESPN, ESPNL, ESR2, ESRG, ESRP1, ESRP2, ESRRA, ESRRB, ESS2, ESYT1, ESYT2, ESYT3, ETAA1, ETF1, ETFA, ETFB, ETFBKMT, ETFDH, ETFRF1, ETHE1,
ETNK1, ETNK1-DT, ETNK2, ETNPPL, ETS1, ETS1-AS1, ETS2, ETV1, ETV2, ETV3, ETV4, ETV5, ETV6, ETV7, EVA1A, EVA1A-AS, EVA1B, EVA1C, EVA1CP5, EVC, EVC2, EVI5, EVI5L, EVL, EVPL,
EVPLL, EVX1, EVX1-AS, EWSAT1, EWSR1, EXD1, EXD2, EXD3, EXO1, EXO5, EXOC1, EXOC2, EXOC3, EXOC3L1, EXOC3L2, EXOC3L4, EXOC4, EXOC5, EXOC6, EXOC6B, EXOC7, EXOC8, EXOG, EXOSC1, EXOSC10,
EXOSC2, EXOSC3, EXOSC4, EXOSC5, EXOSC6, EXOSC7, EXOSC8, EXOSC9, EXPH5, EXT1, EXT2, EXTL1, EXTL2, EXTL3, EXTL3-AS1, EYA1, EYA2, EYA3, EYA4, EYS, EZH1, EZH2, EZR, F10, F11,
F11R, F12, F13A1, F2R, F2RL1, F3, F5, F7, F8, FA2H, FAABTP, FAAH, FAAH2, FAAP100, FAAP20, FAAP24, FABP3, FABP5, FABP5P3, FADD, FADS1, FADS2, FADS3, FADS6, FAF1,
FAF2, FAH, FAHD1, FAHD2A, FAIM, FAIM2, FALEC, FAM107A, FAM107B, FAM110A, FAM110B, FAM110C, FAM110D, FAM111A, FAM111A-DT, FAM111B, FAM114A1, FAM114A2, FAM117A, FAM117B, FAM120A, FAM120AOS, FAM120B, FAM124A, FAM124B,
FAM131A, FAM131B, FAM131B-AS2, FAM131C, FAM133B, FAM133GP, FAM135A, FAM13A, FAM13B, FAM13C, FAM149A, FAM149B1, FAM149DP, FAM151B, FAM151B-DT, FAM156A, FAM161B, FAM162A, FAM162B, FAM167A, FAM167B, FAM168A, FAM168B, FAM169A, FAM169BP,
FAM171A1, FAM171A2, FAM171B, FAM174A, FAM174A-DT, FAM174B, FAM174C, FAM177B, FAM178B, FAM180A, FAM180B, FAM181A, FAM181A-AS1, FAM185A, FAM187A, FAM193A, FAM193B, FAM199X, FAM204A, FAM204CP, FAM20A, FAM20B, FAM20C, FAM216A, FAM217B,
FAM218A, FAM219A, FAM219B, FAM21EP, FAM220A, FAM221A, FAM221B, FAM222A, FAM222A-AS1, FAM222B, FAM225B, FAM227A, FAM227B, FAM228B, FAM229A, FAM229B, FAM234A, FAM237B, FAM240C, FAM241A, FAM241B, FAM24B, FAM25A, FAM25BP, FAM32A,
FAM3A, FAM3B, FAM3C, FAM3D, FAM43A, FAM43B, FAM47E, FAM47E-STBD1, FAM50A, FAM50B, FAM53A, FAM53B, FAM66B, FAM76A, FAM76B, FAM78A, FAM78B, FAM81A, FAM86B1, FAM86B2, FAM86B3P, FAM86C1P, FAM86C2P, FAM86DP, FAM86EP,
FAM86FP, FAM86GP, FAM86HP, FAM86JP, FAM86KP, FAM86MP, FAM88B, FAM89A, FAM89B, FAM8A1, FAM90A1, FAM91A1, FAM9B, FAM9C, FAN1, FANCA, FANCB, FANCD2, FANCD2OS, FANCE, FANCG, FANCI, FANCL, FANCM, FANK1,
FAP, FAR1, FAR2, FAR2-AS1, FARP1, FARP2, FARS2, FARS2-AS2, FARSA, FARSB, FAS, FASN, FASTK, FASTKD1, FASTKD3, FASTKD4, FASTKD5, FAT1, FAU, FAUP4, FAXC, FAXDC2, FBF1, FBH1, FBL,
FBLIM1, FBLL1, FBLN1, FBLN2, FBLN5, FBLN7, FBN1, FBN1-DT, FBN2, FBN3, FBP1, FBRS, FBRSL1, FBXL12, FBXL13, FBXL14, FBXL15, FBXL16, FBXL17, FBXL18, FBXL19, FBXL19-AS1, FBXL2, FBXL20, FBXL3,
FBXL4, FBXL5, FBXL6, FBXL7, FBXL8, FBXL9P, FBXO10, FBXO11, FBXO15, FBXO16, FBXO17, FBXO2, FBXO21, FBXO22, FBXO24, FBXO25, FBXO27, FBXO28, FBXO3, FBXO30, FBXO31, FBXO32, FBXO33, FBXO34, FBXO34-AS1,
FBXO36, FBXO38, FBXO39, FBXO4, FBXO41, FBXO42, FBXO43, FBXO44, FBXO45, FBXO46, FBXO47, FBXO48, FBXO5, FBXO6, FBXO7, FBXO8, FBXO9, FBXW11, FBXW2, FBXW4, FBXW5, FBXW7, FBXW8, FBXW9, FCF1,
FCGR2A, FCGR3B, FCGRT, FCHO1, FCHO2, FCHSD1, FCHSD2, FCMR, FCRLA, FCRLB, FCSK, FDFT1, FDPS, FDX1, FDX2, FDXACB1, FDXR, FECH, FEM1A, FEM1B, FEM1C, FEN1, FENDRR, FER, FER1L4,
FERMT1, FERMT2, FERMT3, FERRY3, FES, FETUB, FEV, FEZ2, FEZF1-AS1, FFAR1, FFAR2, FFAR4, FGA, FGD1, FGD3, FGD4, FGD5-AS1, FGD6, FGF1, FGF11, FGF12, FGF13, FGF13-AS1, FGF14, FGF14-AS2,
FGF14-IT1, FGF17, FGF18, FGF2, FGF20, FGF22, FGF3, FGF5, FGF8, FGF9, FGFBP2, FGFBP3, FGFBP3-AS1, FGFR1, FGFR1OP2, FGFR2, FGFR3, FGFR3P6, FGFR4, FGFRL1, FGGY, FGL2, FGR, FH, FHAD1,
FHDC1, FHIP1A, FHIP1A-DT, FHIP1B, FHIP2A, FHIP2B, FHIT, FHL1, FHL1P1, FHL2, FHL3, FHOD1, FHOD3, FIBCD1, FIBP, FICD, FIG4, FIGN, FIGNL1, FIGNL2-DT, FILIP1, FILIP1L, FIP1L1, FIRRM, FIS1,
FITM2, FIZ1, FJX1, FKBP10, FKBP11, FKBP14, FKBP15, FKBP1A, FKBP1B, FKBP2, FKBP3, FKBP4, FKBP5, FKBP7, FKBP8, FKBP9, FKBPL, FKRP, FKTN, FKTN-AS1, FLAD1, FLCN, FLG, FLG-AS1, FLI1,
FLII, FLJ13224, FLJ16779, FLJ30679, FLJ33534, FLJ38576, FLJ40194, FLNA, FLNB, FLNC, FLNC-AS1, FLOT1, FLOT2, FLRT2, FLRT2-AS1, FLRT3, FLT1, FLT3, FLT3LG, FLT4, FLVCR1, FLVCR1-DT, FLVCR2, FLVCR2-AS1, FLYWCH1,
FLYWCH1-AS1, FLYWCH2, FMC1, FMC1-LUC7L2, FMN1, FMN2, FMNL1, FMNL1-AS1, FMNL2, FMNL3, FMO1, FMO4, FMO5, FMO9P, FMOD, FMR1, FMR1-AS1, FN1, FN3K, FN3KRP, FNBP1, FNBP1L, FNBP4, FNDC1-AS1, FNDC11,
FNDC3A, FNDC3B, FNDC4, FNDC5, FNIP1, FNIP2, FNTA, FNTB, FO704657.1, FOCAD, FOCAD-AS1, FOLH1, FOLR1, FOLR3, FOLR3P1, FOS, FOSB, FOSL1, FOSL2, FOXA1, FOXA3, FOXB2, FOXC1, FOXC2, FOXD1,
FOXD3, FOXD3-AS1, FOXE1, FOXF1, FOXF2, FOXH1, FOXI1, FOXI2, FOXI3, FOXJ1, FOXJ2, FOXJ3, FOXK1, FOXK2, FOXL1, FOXL2, FOXL2NB, FOXM1, FOXN1, FOXN2, FOXN3, FOXN3-AS1, FOXN4, FOXO1, FOXO3,
FOXO4, FOXP1, FOXP2, FOXP4, FOXP4-AS1, FOXQ1, FOXRED1, FOXRED2, FOXS1, FPGS, FPGT, FPGT-TNNI3K, FRA10AC1, FRAS1, FRAT1, FRAT2, FREM1, FRG1, FRG1-DT, FRG1BP, FRG1CP, FRG1HP, FRK, FRMD1, FRMD3,
FRMD3-AS1, FRMD4A, FRMD4B, FRMD5, FRMD6, FRMD6-AS1, FRMD8, FRMPD1, FRMPD2, FRRS1, FRS2, FRS3, FRY, FRYL, FRZB, FSAF1, FSBP, FSCN1, FSCN2, FSD1, FSD1L, FSIP1, FSIP2, FST, FSTL1,
FSTL3, FSTL5, FTCD, FTCDNL1, FTH1, FTL, FTLP10, FTO, FTSJ1, FTSJ3, FTX, FUBP1, FUBP3, FUCA1, FUCA2, FUNDC1, FUNDC2, FUOM, FURIN, FUS, FUT1, FUT2, FUT3, FUT4, FUT6,
FUT8, FUT9, FUZ, FXN, FXR1, FXR2, FXYD1, FXYD2, FXYD3, FXYD4, FXYD5, FXYD6, FXYD6-AS1, FXYD6-FXYD2, FYB1, FYB2, FYCO1, FYN, FYRD1, FYTTD1, FZD1, FZD10, FZD10-AS1, FZD2, FZD3,
FZD4, FZD4-DT, FZD5, FZD6, FZD7, FZD8, FZD9, FZR1, G2E3, G3BP1, G3BP2, G6PC3, G6PD, GAA, GAB1, GAB2, GABARAP, GABARAPL1, GABARAPL2, GABBR1, GABBR2, GABPA, GABPB1, GABPB2, GABRA4,
GABRA5, GABRB1, GABRB3, GABRD, GABRE, GABRP, GACAT2, GACAT3, GAD1, GADD45A, GADD45B, GADD45G, GADD45GIP1, GADL1, GAK, GAL, GAL3ST1, GAL3ST3, GAL3ST4, GALC, GALE, GALK1, GALK2, GALM, GALNS,
GALNT1, GALNT10, GALNT11, GALNT14, GALNT15, GALNT16, GALNT18, GALNT18-AS1, GALNT3, GALNT4, GALNT5, GALNT6, GALNT7, GALNT7-DT, GALNT8, GALNT9, GALR1, GALR2, GALT, GAMT, GAN, GANAB, GANC, GAP43, GAPDH

Factor: KLF4 (KLF transcription factor 4)
